Organism: Homo sapiens
Source: GenCC gene-disease validity submissions

Genes (1):
- LTBP3 (latent transforming growth factor beta binding protein 3): limited (autosomal recessive, Ambry Genetics); strong (autosomal recessive, Labcorp Genetics (formerly Invitae)) PMID:11790802 PMID:19344874; supportive (autosomal recessive, Orphanet) PMID:25669657; definitive (autosomal recessive, G2P) PMID:25669657

Disease: brachyolmia-amelogenesis imperfecta syndrome
Identifier: MONDO:0011018
